microRNA set: positive regulation of matrix metallopeptidase secretion (GO:1904466)
Species: Homo sapiens
Database: miEAA, GO Annotations indirect mature

microRNAs (32):
hsa-let-7b-5p, hsa-let-7i-5p, hsa-miR-1-3p, hsa-miR-101-5p, hsa-miR-105-5p, hsa-miR-106b-5p, hsa-miR-143-3p, hsa-miR-1468-3p, hsa-miR-146a-5p, hsa-miR-146b-5p, hsa-miR-154-5p, hsa-miR-181b-2-3p, hsa-miR-19a-3p, hsa-miR-19b-3p, hsa-miR-21-5p, hsa-miR-23a-5p, hsa-miR-26b-5p, hsa-miR-335-5p, hsa-miR-3658, hsa-miR-4279, hsa-miR-4659a-3p, hsa-miR-4659b-3p, hsa-miR-4694-3p, hsa-miR-4698, hsa-miR-4738-3p,
hsa-miR-4742-3p, hsa-miR-526b-5p, hsa-miR-548g-3p, hsa-miR-6077, hsa-miR-630, hsa-miR-7-5p, hsa-miR-942-5p
